Gene list: MP_OSTEOMYELITIS
Species: Mus musculus
Database: MSigDB 2026.2.Mm, Mammalian Phenotype Ontology
Description: bone inflammation
Exact source: MP:0005190

Members (8):
Nlrp3 Enpp1 Ano5 Sh3bp2 Il1r1 Cebpe Pstpip2 Snx10
